URYDL
Caenorhabditis elegans, Alliance of Genome Resources curated wild-type expression

Neuron, presynaptic in ring, ending in head

Identifier: WBbt:0004924
Parent terms: is a URY; is a head neuron; part of anterior ganglion (post)

Genes expressed here (40):
- glr-1 (Glutamate receptor 1): (Nematoda Life Stage, expression assay) PMID:7477294; (Nematoda Life Stage, in situ reporter) PMID:33378642; 2 more
- acc-2 (Acetylcholine-gated chloride channel subunit acc-2): (Nematoda Life Stage, in situ reporter) PMID:33378642
- glr-4 (GLutamate Receptor family (AMPA)): (Nematoda Life Stage, in situ reporter) PMID:11222641; (Nematoda Life Stage, in situ reporter) PMID:33378642
- ceh-48 (One cut domain family member): (L4 larva Ce, in situ reporter) PMID:32814896
- ceh-30 (Homeobox protein ceh-30): (L4 larva Ce, in situ reporter) PMID:32814896
- lin-41 (Protein lin-41): (Nematoda Life Stage, expression assay) PMID:35622497
- dop-3 (Dopamine receptor 3): (Nematoda Life Stage, in situ reporter) PMID:33378642
- lgc-53 (Neur_chan_memb domain-containing protein): (Nematoda Life Stage, in situ reporter) PMID:27984591
- ocr-2 (Ion transport domain-containing protein): (Nematoda Life Stage, in situ reporter) PMID:33378642
- ceh-39 (Homeobox protein ceh-39): (L4 larva Ce, in situ reporter) PMID:32814896
- ceh-18 (Homeobox protein ceh-18;POU domain protein): (L4 larva Ce, in situ reporter) PMID:32814896
- ceh-89 (Homeodomain-only protein): (L4 larva Ce, expression assay) PMID:32814896
- ceh-63 (Homeobox protein ceh-63): (L4 larva Ce, in situ reporter) PMID:32814896
- exc-7 (RRM domain-containing protein): (newly molted young adult hermaphrodite Ce, expression assay) PMID:32550450
- eat-4 (Major facilitator superfamily (MFS) profile domain-containing protein;putative vesicular glutamate transporter eat-4): (Nematoda Life Stage, in situ reporter) PMID:24243022; (Nematoda Life Stage, in situ reporter) PMID:33378642
- zfh-2 (Zinc Finger and Homeobox;Zinc finger homeobox protein 4;Zinc finger protein): (L4 larva Ce, expression assay) PMID:32814896
- tol-1 (TIR domain-containing protein): (Nematoda Life Stage, in situ reporter) PMID:26279230; (Nematoda Life Stage, in situ reporter) PMID:11516642; 1 more
- ceh-21 (Homeobox protein ceh-21): (L4 larva Ce, in situ reporter) PMID:32814896
- srh-15 (Serpentine Receptor, class H): (Nematoda Life Stage, in situ reporter) PMID:33378642
- ser-1 (G-protein coupled receptors family 1 profile domain-containing protein): (Nematoda Life Stage, in situ reporter) PMID:17443782
- dkf-2 (Serine/threonine-protein kinase dkf-2): (Nematoda Life Stage, in situ reporter) PMID:19671928
- ceh-58 (Homeobox domain-containing protein): (L4 larva Ce, expression assay) PMID:32814896
- acr-5 (Acetylcholine receptor subunit alpha-type acr-5): (Nematoda Life Stage, in situ reporter) PMID:33378642
- vab-3 (Paired box protein 6 homolog): (Nematoda Life Stage, in situ reporter) PMID:24243022
- flp-8 (FMRF-Like Peptide): (Nematoda Life Stage, in situ reporter) PMID:33378642
- ceh-82 (Homeobox domain-containing protein): (L4 larva Ce, in situ reporter) PMID:32814896
- pdf-1 (Pigment dispersing factor homolog pdf-1): (Nematoda Life Stage, in situ reporter) PMID:33378642
- ceh-41 (Homeobox domain-containing protein): (L4 larva Ce, in situ reporter) PMID:32814896
- glr-5 (GLutamate Receptor family (AMPA)): (Nematoda Life Stage, in situ reporter) PMID:11222641
- pros-1 (Homeobox protein prospero homolog 1): (L4 larva Ce, in situ reporter) PMID:32814896
- ceh-32 (Homeobox protein ceh-32): (L4 larva Ce, expression assay) PMID:32814896
- ceh-100 (Homeobox domain-containing protein): (L4 larva Ce, expression assay) PMID:32814896
- pdfr-1 (Calcitonin receptor-like protein 1): (Nematoda Life Stage, in situ reporter) PMID:23143519
- ceh-88 (Homeobox domain-containing protein): (L4 larva Ce, in situ reporter) PMID:32814896
- ceh-44 (Homeobox protein cut-like ceh-44): (L4 larva Ce, expression assay) PMID:32814896
- nsy-7 (Transcription factor nsy-7): (L4 larva Ce, in situ reporter) PMID:32814896
- ceh-38 (Homeobox protein ceh-38;One cut domain family member): (L4 larva Ce, in situ reporter) PMID:32814896
- lim-7 (LIM/homeobox protein lim-7): (L4 larva Ce, in situ reporter) PMID:32814896
- ceh-74 (Homeobox domain-containing protein): (L4 larva Ce, in situ reporter) PMID:32814896
- unc-86 (Transcription factor unc-86): (Nematoda Life Stage, immunohistochemistry) PMID:2257628; (L4 larva Ce, expression assay) PMID:32814896; 1 more
